# histone H4K20 monomethyltransferase activity

Organism: Drosophila melanogaster
Source: Gene Ontology annotations
Aspect: molecular function
Evidence codes: IEA electronic annotation; IMP mutant phenotype

Catalysis of the reaction: L-lysyl20-[histone H4] + S-adenosyl-L-methionine = H+ + N6-methyl-L-lysyl20-[histone H4] + S-adenosyl-L-homocysteine. This reaction is the addition of a methyl group to the unmethylated lysine residue at position 20 of histone H4, producing histone H4K20me.

Genes annotated directly (2):
- Hmt4-20 (Histone methyltransferase 4-20): enables, IEA
- Set8 (SET domain containing 8): enables, IMP PMID:18296440; IEA

Identifier: GO:0140944
Synonyms: histone H4K20 monomethylation; histone lysine N-monomethyltransferase activity (H4-K20 specific)
Parent terms: is a histone H4K20 methyltransferase activity
